# cargo receptor ligand activity

Organism: Sus scrofa
Source: Gene Ontology annotations
Aspect: molecular function
Evidence codes: IEA electronic annotation

The activity of a gene product that interacts with a cargo receptor and initiates endocytosis.

Genes annotated directly (2):
- CBLIF (cobalamin binding intrinsic factor): enables, IEA
- TCN2 (transcobalamin 2): enables, IEA

Identifier: GO:0140355
Parent terms: is a protein binding
